aspartate-tRNA(Asn) ligase activity (GO:0050560)
Mus musculus, miEAA, GO Annotations indirect mature

microRNAs (12):
mmu-miR-10a-5p, mmu-miR-10b-5p, mmu-miR-1195, mmu-miR-139-5p, mmu-miR-1934-5p, mmu-miR-3082-5p, mmu-miR-3089-5p, mmu-miR-339-5p, mmu-miR-5135, mmu-miR-665-3p, mmu-miR-759, mmu-miR-804
